Organism: Homo sapiens
Source: Harmonizome dataset HMDB Metabolites of Enzymes
Set type: metabolite
Association: protein-metabolite associations by manual literature curation
Measurement: association by literature curation

Genes (34):
- APOA5 (apolipoprotein A5)
- LIPG (lipase G, endothelial type)
- APOB (apolipoprotein B)
- SLC27A1 (solute carrier family 27 member 1)
- PNLIP (pancreatic lipase)
- CPT2 (carnitine palmitoyltransferase 2)
- PNLIPRP2 (pancreatic lipase related protein 2 (gene/pseudogene))
- APOC3 (apolipoprotein C3)
- CES1 (carboxylesterase 1)
- PNPLA4 (patatin like domain 4, phospholipase and triacylglycerol lipase)
- APOE (apolipoprotein E)
- LPL (lipoprotein lipase)
- DGAT1 (diacylglycerol O-acyltransferase 1)
- MOGAT2 (monoacylglycerol O-acyltransferase 2)
- LIPC (lipase C, hepatic type)
- PNPLA3 (patatin like domain 3, 1-acylglycerol-3-phosphate O-acyltransferase)
- APOA4 (apolipoprotein A4)
- LIPA (lipase A, lysosomal acid type)
- MGLL (monoglyceride lipase)
- PNLIPRP1 (pancreatic lipase related protein 1)
- CD36 (CD36 molecule (CD36 blood group))
- CPT1A (carnitine palmitoyltransferase 1A)
- CPT1B (carnitine palmitoyltransferase 1B)
- CETP (cholesteryl ester transfer protein)
- MOGAT3 (monoacylglycerol O-acyltransferase 3)
- MTTP (microsomal triglyceride transfer protein)
- APOA1 (apolipoprotein A1)
- CEL (carboxyl ester lipase)
- LIPF (lipase F, gastric type)
- DGAT2 (diacylglycerol O-acyltransferase 2)
- P4HB (prolyl 4-hydroxylase subunit beta)
- PLB1 (phospholipase B1)
- MOGAT1 (monoacylglycerol O-acyltransferase 1)
- LIPE (lipase E, hormone sensitive type)

Gene list: TG(14:1(9Z)/22:6(4Z,7Z,10Z,13Z,16Z,19Z)/18:4(6Z,9Z,12Z,15Z))
Link: http://www.hmdb.ca/metabolites/HMDB48385
